microRNA set: NONHSAG053670
Species: Homo sapiens
Database: miEAA, NPInter mature

microRNAs (1):
hsa-miR-532-3p
